# periodontitis

Organism: Saccharomyces cerevisiae S288C
Source: Alliance of Genome Resources disease annotations
Evidence codes: IEA electronic annotation

A periodontal disease characterized by progressive destruction of the tooth-supporting apparatus including clinical attachment loss, alveolar bone loss, periodontal pocketing, and gingival bleeding, that is associated with inflammation and dysbiotic plaque biofilms.

Associated genes (3):
- ABF2 (DNA-binding protein ABF2): marker via orthology, IEA based on Hmgb1 (Rno)
- BUD2 (GTPase-activating protein BUD2): implicated via orthology, IEA based on DAB2IP (Hsa)
- YLR001C (uncharacterized protein): marker via orthology, IEA based on Postn (Rno)

Further genes annotated to more specific terms (3):
- CPR1 (peptidylprolyl isomerase CPR1)
- CPR3 (peptidylprolyl isomerase CPR3)
- GTT2 (glutathione transferase GTT2)

Identifier: DOID:824
Synonyms: chronic pericementitis; pericementitis
Parent terms: is a bacterial infectious disease; is a periodontal disease
Child terms with annotated genes: aggressive periodontitis (4)
